Organism: Homo sapiens
Source: Rat Genome Database Pathway Ontology annotations
Evidence codes: EXP inferred from experiment

Genes annotated directly: EXP from SMPDB (4):
- AGTR1 (angiotensin II receptor type 1)
- ACE (angiotensin I converting enzyme)
- REN (renin)
- AGT (angiotensinogen)

Pathway: forasartsn pharmacodynamics pathway
The pathway of forasartan-target interaction and of the biochemical or physiological responses to drug. The drug is an antagonist of the angiotensin II receptor type 1. Genetic variations can cause differences in the response of the organism to the drug.
Identifier: PW:0002027
Parent terms: is a forasartan drug pathway
